# ZSCAN4 (zinc finger and SCAN domain containing 4)

Organism: Homo sapiens
Source: ChEA3, Enrichr query co-occurrence library
Content: the 300 genes that most often appear with the factor in gene lists submitted for enrichment analysis

Co-occurring genes (296):
FGFR1, EGR1, CPA4, GDF15, CXCL8, CXCL10, MYC, SLC34A2, BHLHE40, ATF3, KLF4, MECOM, CPAMD8, DLEC1, EGR2, FN1, CYP1B1, IER3, PAEP, FOSL1, ADH7, FOSB, ZNF423, FOS, H2BC4,
TFAP2A, S100P, NR4A3, PMEL, CCNA1, GPR87, PRDM1, JUNB, ADGRL3, EGR3, KLF5, EFNA2, AURKB, OSER1, HEY1, VSIG2, LAMP3, MEIS2, PPARG, CREB5, ID4, NR5A1, C3, LOXL2, JUN,
GCM1, RSAD2, ELF3, PTP4A3, NR4A2, ID1, MELTF, TWIST1, PGF, PTGS2, HOOK2, DLX5, SMAD3, PLPPR3, TINAGL1, TRIM43, SOX9, FOXC1, MYB, GATD3, RUNX2, EPAS1, CXCR4, DMBX1, BIRC3,
PLK2, SGCG, SERPINB8, BCL11A, KHSRP, ZIC2, MAFF, VGLL3, DUSP5, ETV7, CFAP47, PXDN, IL6, IGFBP3, P3H2, ABCB1, CCL20, GATA3, EHF, CEACAM1, CSMD3, NPRL3, LGALSL, ANKRD1, SPIC,
TRIM55, LPAR1, HOOK1, RUNX3, EOMES, JDP2, MEF2C, PITX1, EPHA3, CSTA, SERPINE1, CDH19, SERPINB2, NECTIN4, DLX1, CREB3L1, HOXA13, CCND2, ABCA13, KCTD11, PMAIP1, MMP1, METAP1, RGS18, BDNF,
MUC15, KLF17, NDRG4, KCNH4, LIPG, LRIG1, AOX1, COLEC11, INSM1, MAFB, GRHL3, CD36, LHFPL3, HSPB8, TFEC, KLF15, SLC6A2, SMIM29, TFAP2C, AKR1C3, CDKN1A, GPRC5A, CCN2, SERPINE2, GLIS1,
BMAL1, E2F7, SOAT2, TCF7L2, PAX2, TFAP2B, ARHGAP42, ZNF350, NFIB, ASIC2, RELB, NTS, EBF1, ZNF750, THRB, DLGAP5, IGFBP6, ACKR3, DLX2, CACNA1A, AREG, TBX3, TBX20, DPYSL2, SLITRK2,
HIC1, NR2F1, UGT2B4, CXCL6, LVRN, THBS1, MRTFA, KCNMB3, PITX2, PLAG1, REXO2, DHX8, HOXA1, E2F8, PLAT, TAGLN, DDIT3, PSMA7, CLCA2, PCDH7, PEG3, H19, FLI1, MMP12, ROS1,
ALX1, CCL2, FOXQ1, RBFOX1, TGIF1, CEACAM6, ETV5, GLIS2, ABCA12, STAT1, PRRX1, ELF5, CYP24A1, NFIA, MLF2, ADGRG6, SGK1, LGALS12, GLI1, HAND1, ERG, ETS2, TRIM49, CEL, TGFB2,
LRP1B, HOXD13, CLCA4, PRAMEF12, HCAR1, CNTN4, BHLHE41, USP29, ETS1, ANLN, CD200R1, GCNT3, PRAME, TNFAIP3, KRT23, C1QTNF1, GRHL1, PAX9, SACK1A, SPDEF, CREM, CCDC178, S100A2, DDR2, NR5A2,
FMO4, SLPI, TAL1, CADPS2, NANOG, FOLR1, ZIC1, RNF128, KLF8, HEY2, IRF1, GSC, GATA4, PBK, MX2, ZNF560, KLF1, OVOL1, NR4A1, GLI2, GBX2, SNAI1, YBX1, AKR1B10, RYR1,
NR3C2, RRAD, LTF, COL1A1, SOX4, ENC1, ISL1, HESX1, HSPA1A, ZBTB7C, DUXA, CEACAM8, IFI44L, EPHA2, BMP2, MCAM, ESRRG, USF1, HNF4A, PRKCSH, TXNIP
